Transcription factor: scc-1 (Sister chromatid cohesion protein 1)
Species: Caenorhabditis elegans
Database: TransmiR v3, ChIP-seq

Level 1: binding at a predicted promoter (58):
cel-mir-8206, cel-mir-1829b, cel-mir-86, cel-mir-4924, cel-mir-53, cel-mir-5595, cel-mir-1828, cel-mir-4932, cel-mir-4813, cel-mir-243, cel-mir-2221, cel-mir-8200, cel-mir-2217b-2, cel-mir-2211, cel-mir-254, cel-mir-4927, cel-mir-34, cel-mir-800, cel-mir-8194, cel-mir-1824, cel-mir-8211, cel-mir-356a, cel-mir-60, cel-mir-71, cel-mir-87,
cel-mir-45, cel-mir-1020, cel-mir-78, cel-mir-72, cel-mir-2953, cel-mir-1820, cel-mir-239a, cel-mir-2212, cel-mir-2216, cel-mir-2217b-3, cel-mir-2207, cel-mir-2218b, cel-mir-249, cel-mir-74, cel-mir-8205, cel-mir-4936, cel-mir-4920, cel-mir-5549, cel-mir-1830, cel-mir-2218a, cel-mir-271, cel-mir-8186-1, cel-mir-1832a, cel-mir-8197, cel-mir-1819,
cel-mir-354, cel-mir-73, cel-mir-5546, cel-mir-2, cel-mir-52, cel-mir-790, cel-mir-231, cel-mir-8192

Level 2: binding at a promoter supported by high-throughput data (20):
cel-mir-61, cel-mir-41, cel-mir-38, cel-mir-66, cel-mir-55, cel-mir-36, cel-mir-64, cel-let-7, cel-mir-65, cel-mir-229, cel-mir-35, cel-mir-250, cel-mir-51, cel-mir-54, cel-mir-4934, cel-mir-37, cel-mir-8186-2, cel-mir-56, cel-mir-39, cel-mir-40
